# histone H4K5ac reader activity

Organism: Gallus gallus
Source: Gene Ontology annotations
Aspect: molecular function
Evidence codes: IEA electronic annotation

A histone reader that recognizes a histone H4 acetylated at lysine 5.

Genes annotated directly (1):
- BRD2 (bromodomain containing 2): enables, IEA

Identifier: GO:0140012
Parent terms: is a histone H4 reader activity
